Compounds and their targets, Probes & Drugs
Organism: Homo sapiens

CVN636: GRM7 (cellular pActivity 8.15)
AZ 12216052: GRM8 (allosteric modulator; biochemical pActivity 6.0); GRM5 (allosteric modulator; biochemical pActivity 5.38)
VU 0422288: GRM8 (allosteric modulator; biochemical pActivity 6.7; cellular pActivity 6.9); GRM4 (biochemical pActivity 6.97; cellular pActivity 6.97); GRM7 (biochemical pActivity 6.83; cellular pActivity 6.84)
O-Phospho-L-Serine: GRM8 (biochemical pActivity 5.92); GRM4 (biochemical pActivity 5.7); GRM6 (biochemical pActivity 5.57)
ADX88178: GRM8 (biochemical pActivity 5.92; cellular pActivity 5.92); GRM4 (allosteric modulator; biochemical pActivity 7.95; cellular pActivity 7.28)
PD197623: GRM8 (cellular pActivity 4.16)
SORT-PGRN interaction inhibitor 1: GRN (biochemical pActivity 5.7); SORT1 (biochemical pActivity 5.7)
PD199061: GRN (biochemical pActivity 6.77; cellular pActivity 6.19); SORT1 (biochemical pActivity 6.77; cellular pActivity 6.19)
PD199063: GRN (biochemical pActivity 7.05; cellular pActivity 6.54); SORT1 (biochemical pActivity 7.05; cellular pActivity 6.54)
PD199067: GRN (biochemical pActivity 7.19); SORT1 (biochemical pActivity 7.19)
Sortilin antagonist 1: GRN (biochemical pActivity 7.7; cellular pActivity 6.92); SORT1 (biochemical pActivity 7.7; cellular pActivity 6.92)
Ezeprogind: GRN (modulator; biochemical pActivity 6.7; cellular pActivity 7.62); BACE1 (cellular pActivity 5.72)
BOMBESIN: GRP (biochemical pActivity 9.44); GRPR (biochemical pActivity 8.82); NMBR (biochemical pActivity 7.66)
[Leu8]-phyllolitorin: GRPR (agonist; biochemical pActivity 6.36); NMBR (agonist; biochemical pActivity 5.0)
Rhodei-Litorin: GRPR (agonist; biochemical pActivity 6.84); NMBR (agonist; biochemical pActivity 9.67)
[Leu14]bombesin: GRPR (agonist; biochemical pActivity 8.88)
bantag-1: GRPR (antagonist; biochemical pActivity 5.18); NMBR (antagonist; biochemical pActivity 5.24); BRS3 (antagonist; biochemical pActivity 8.7)
kuwanon H: GRPR (antagonist; biochemical pActivity 6.5); NMBR (antagonist; biochemical pActivity 5.19)
PD 176252: GRPR (antagonist; biochemical pActivity 6.77; cellular pActivity 9.0); FPR1 (cellular pActivity 6.52); NMBR (antagonist; biochemical pActivity 9.52; cellular pActivity 9.77)
RC-3095: GRPR (antagonist; biochemical pActivity 8.88)
neuromedin B: GRPR (biochemical pActivity 7.25; cellular pActivity 7.39); BRS3 (cellular pActivity 5.35); NMBR (agonist; cellular pActivity 8.54)
PD178149: GRPR (biochemical pActivity 8.49)
GASTRIN RELEASING PEPTIDE, HUMAN: GRPR (biochemical pActivity 8.76); NMBR (biochemical pActivity 6.36)
Ac-His-Trp-Ala-Val-Ala-His-Leu-Met-NH2: GRPR (cellular pActivity 6.75)
PD178132: GRPR (cellular pActivity 8.39)
PD183611: GRPR (cellular pActivity 8.49)
Ac-His-Trp-Ala-Val-Gly-His-Leu-Met-NH2: GRPR (cellular pActivity 8.74)
[(N4-Bzdig)0,Nle14]BB(7-14): GRPR (cellular pActivity 9.06); NMBR (cellular pActivity 8.7)
[Tyr4]-Bombesin: GRPR (cellular pActivity 9.07)
GLUFOSINATE: GS1A (biochemical pActivity 4.51)
[gamma]-secretase inhibitor bz: GSAP (biochemical pActivity 8.92)
MICAFUNGIN SODIUM: GSC1 (inhibitor; drug target)
Rezafungin: GSC2 (inhibitor)
LDC7559: GSDMD (inhibitor)
DS45: GSK3-BETA (biochemical pActivity 4.08); GSK3A (biochemical pActivity 4.08)
DRF053: GSK3-BETA (biochemical pActivity 4.4); GSK3A (biochemical pActivity 4.4)
AMINORHODANINE: GSK3A (biochemical pActivity 4.0); GSK3B (biochemical pActivity 4.0)
N-Benzylrhodanin: GSK3A (biochemical pActivity 4.6); GSK3B (biochemical pActivity 4.6)
ML320 Analog: GSK3A (biochemical pActivity 4.76)
N-(p-Methoxyphenethyl)maleimide: GSK3A (biochemical pActivity 5.52); GSK3B (biochemical pActivity 5.52)
